Organism: Homo sapiens
Source: DisGeNET, curated associations
Class: Disease or Syndrome

Associated genes (22):
- TLR4 (toll like receptor 4): score 0.51; CTD; 1 papers
- EDN1 (endothelin 1): score 0.50; CTD; 1 papers
- ACE (angiotensin I converting enzyme): score 0.40; CTD; 1 papers
- AGT (angiotensinogen): score 0.38; CTD; 1 papers
- MYH9 (myosin heavy chain 9): score 0.38; GENOMICS_ENGLAND; 1 papers
- EPO (erythropoietin): score 0.36; CTD; 1 papers
- APOE (apolipoprotein E): score 0.35; CTD; 1 papers
- GLA (galactosidase alpha): score 0.33; GENOMICS_ENGLAND; 1 papers
- IFNG (interferon gamma): score 0.33; CTD; 2 papers
- TRPC6 (transient receptor potential cation channel subfamily C member 6): score 0.33; GENOMICS_ENGLAND; 1 papers
- CYBA (cytochrome b-245 alpha chain): score 0.32; CTD; 1 papers
- PPARG (peroxisome proliferator activated receptor gamma): score 0.32; CTD; 1 papers
- MME (membrane metalloendopeptidase): score 0.31; CTD; 1 papers
- INF2 (inverted formin 2): score 0.31; GENOMICS_ENGLAND; 1 papers
- CYP24A1 (cytochrome P450 family 24 subfamily A member 1): score 0.30; CTD; 1 papers
- IDH2 (isocitrate dehydrogenase (NADP(+)) 2): score 0.30; CTD; 1 papers
- IFNA2 (interferon alpha 2): score 0.30; CTD; 1 papers
- INS (insulin): score 0.30; CTD; 2 papers
- LEPR (leptin receptor): score 0.30; CTD; 1 papers
- LMX1B (LIM homeobox transcription factor 1 beta): score 0.30; GENOMICS_ENGLAND; 1 papers
- NOX4 (NADPH oxidase 4): score 0.30; CTD; 1 papers
- CFHR5 (complement factor H related 5): score 0.30; GENOMICS_ENGLAND; 2 papers

Disease: Kidney Failure
UMLS: C0035078
